SMAD5
Homo sapiens, miEAA, TransmiR Transcription factors precursor

microRNAs (2):
- hsa-mir-12136
- hsa-mir-4485
